Organism: Mus musculus
Source: Mouse Genome Informatics, Mammalian Phenotype annotations of single-gene genotypes

Genes whose perturbation gives this phenotype (29):
- Anks6 (ankyrin repeat and sterile alpha motif domain containing 6): Anks6<tm1b(KOMP)Wtsi>/Anks6<tm1b(KOMP)Wtsi>
- b2b2736Clo: b2b2736Clo/b2b2736Clo
- b2b2821Clo: b2b2821Clo/b2b2821Clo
- b2b386.1Clo: b2b386.1Clo/b2b386.1Clo
- b2b942Clo: b2b942Clo/b2b942Clo
- b2b997Clo: b2b997Clo/b2b997Clo
- B9d2 (B9 protein domain 2): B9d2<tm1a(EUCOMM)Wtsi>/B9d2<tm1a(EUCOMM)Wtsi>
- Cc2d2a (coiled-coil and C2 domain containing 2A): Cc2d2a<b2b1035Clo>/Cc2d2a<b2b1035Clo>
- Cfap53 (cilia and flagella associated protein 53): Cfap53<em1(IMPC)Wtsi>/Cfap53<em1(IMPC)Wtsi>
- Cfc1 (cryptic, EGF-CFC family member 1): Cfc1<tm1Cbm>/Cfc1<tm1Cbm> PMID:10574770; Cfc1<b2b2736.1Clo>/Cfc1<b2b2736.1Clo>
- Chtop (chromatin target of PRMT1): Chtop<tm1a(EUCOMM)Wtsi>/Chtop<tm1a(EUCOMM)Wtsi>
- Cited2 (Cbp/p300-interacting transactivator, with Glu/Asp-rich carboxy-terminal domain, 2): Cited2<tm1Bha>/Cited2<tm1Bha> PMID:23082118
- Cplane1 (ciliogenesis and planar polarity effector 1): Cplane1<b2b012Clo>/Cplane1<b2b012Clo>
- Cplane2 (ciliogenesis and planar polarity effector 2): Cplane2<b2b2827Clo>/Cplane2<b2b2827Clo>; Cplane2<b2b2804Clo>/Cplane2<b2b2804Clo>
- Cyp2c23 (cytochrome P450, family 2, subfamily c, polypeptide 23): b2b386Clo/b2b386Clo
- Dnah5 (dynein, axonemal, heavy chain 5): Dnah5<hlb612>/Dnah5<hlb612> PMID:18037990; Dnah5<b2b2925Clo>/Dnah5<b2b2925Clo>
- Dync2h1 (dynein cytoplasmic 2 heavy chain 1): Dync2h1<b2b414Clo>/Dync2h1<b2b414Clo>
- Foxh1 (forkhead box H1): Foxh1<b2b2662Clo>/Foxh1<b2b2662Clo>
- Ift27 (intraflagellar transport 27): Ift27<tm1b(EUCOMM)Hmgu>/Ift27<tm1b(EUCOMM)Hmgu> PMID:25446516
- Ift74 (intraflagellar transport 74): Ift74<b2b796Clo>/Ift74<b2b796Clo>
- Ift88 (intraflagellar transport 88): Ift88<cbbs>/Ift88<cbbs> PMID:19036983
- Ltbp1 (latent transforming growth factor beta binding protein 1): Ltbp1<tm1Veto>/Ltbp1<tm1Veto> PMID:17804598; Ltbp1<tm2Veto>/Ltbp1<tm2Veto> PMID:17804598
- Nodal (nodal growth differentiation factor): Nodal<TgR(MPSVNeo)413.dRob>/Nodal<tm6Rob> PMID:15454269; Nodal<tm1.2Rob>/Nodal<tm3Rob> PMID:12231623
- Osr1 (odd-skipped related transcription factor 1): Osr1<tm1Jian>/Osr1<tm1Jian> PMID:16223478
- Pcsk6 (proprotein convertase subtilisin/kexin type 6): Pcsk6<tm1Rob>/Pcsk6<tm1Rob> PMID:10809672
- Pitx2 (paired-like homeodomain transcription factor 2): Pitx2<tm2Sac>/Pitx2<tm2Sac> PMID:10498698; Pitx2<tm1Kki>/Pitx2<tm1Kki> PMID:10572050; Pitx2<tm1Rsd>/Pitx2<tm1Rsd> PMID:10499586
- Plxnd1 (plexin D1): Plxnd1<b2b3150Clo>/Plxnd1<b2b3150Clo>
- Rpgrip1l (Rpgrip1-like): Rpgrip1l<tm1a(EUCOMM)Wtsi>/Rpgrip1l<tm1a(EUCOMM)Wtsi>
- Tbx5 (T-box 5): Tbx5<tm1.1Jse>/Tbx5<tm1.1Jse> PMID:11572777

Phenotype: common atrium
absence of the thin membranous structure between the two heart atria, resulting in the appearance of one upper chamber
Identifier: MP:0010406
Synonyms: absent atrial septum; absent atrium septum; absent interatrial septal wall; absent interatrial septum; common atrium ASD; single atrium ASD
Parent terms: is a atrial septal defect
